Organism: Mus musculus
Source: Gene Ontology annotations
Aspect: biological process
Evidence codes: IBA biological aspect of ancestor; IDA direct assay; IEA electronic annotation; IGI genetic interaction; IMP mutant phenotype; ISO sequence orthology; ISS sequence or structural similarity; NAS non-traceable author statement

Genes annotated directly (18):
- Xbp1 (X-box binding protein 1): involved in, ISS; ISO
- Stat5a (signal transducer and activator of transcription 5A): acts upstream of or within, IGI with Stat5b (positively regulates B cell differentiation) PMID:10979977 | involved in, IEA
- Il7 (interleukin 7): acts upstream of or within, IDA PMID:16797412
- Spi1 (Spi-1 proto-oncogene): involved in, ISS; IEA; ISO
- Inpp5d (inositol polyphosphate-5-phosphatase D): acts upstream of or within, IMP PMID:10704460; IMP PMID:9620849 | involved in, IBA
- Pcid2 (PCI domain containing 2): involved in, IMP PMID:20870947
- Bad (BCL2-associated agonist of cell death): acts upstream of or within, IMP PMID:12431371
- Prdm1 (PR domain containing 1, with ZNF domain): acts upstream of or within, IDA PMID:18845144
- Nckap1l (NCK associated protein 1 like): involved in, IMP PMID:19015308
- Atp11c (ATPase, class VI, type 11C): involved in, IMP PMID:21423173
- Pnp (purine-nucleoside phosphorylase): acts upstream of or within, IMP (positively regulates B cell differentiation) PMID:10859343
- Il2rg (interleukin 2 receptor, gamma chain): acts upstream of or within, IMP (occurs in spleen; positively regulates B cell differentiation) PMID:9252128
- Syk (spleen tyrosine kinase): acts upstream of or within, IMP (occurs in liver; positively regulates B cell differentiation) PMID:7477352; IMP (occurs in peritoneal cavity; positively regulates B cell differentiation) PMID:7477353; IMP (occurs in spleen; positively regulates B cell differentiation) PMID:7477353; IMP (occurs in bone marrow; positively regulates B cell differentiation) PMID:7477353 | involved in, IEA; ISO
- Il21 (interleukin 21): involved in, NAS PMID:15494482
- Stat5b (signal transducer and activator of transcription 5B): acts upstream of or within, IGI with Stat5a (positively regulates B cell differentiation) PMID:10979977 | involved in, IEA
- Cd27 (CD27 antigen): involved in, IEA
- Mmp14 (matrix metallopeptidase 14 (membrane-inserted)): involved in, IMP PMID:21572390
- Ppp2r3c (protein phosphatase 2, regulatory subunit B'', gamma): acts upstream of or within, IMP PMID:16129705

Shown not to apply (1):
- Prdm1 : acts upstream of or within, IDA PMID:18845144

Further genes annotated to more specific terms (3):
Ddrgk1, Il10, Il2

GO term: positive regulation of B cell differentiation
Any process that activates or increases the frequency, rate or extent of B cell differentiation.
Identifier: GO:0045579
Synonyms: positive regulation of B lymphocyte differentiation; positive regulation of B-cell differentiation; positive regulation of B-lymphocyte differentiation; up regulation of B cell differentiation; up-regulation of B cell differentiation; upregulation of B cell differentiation
Parent terms: is a regulation of B cell differentiation; is a positive regulation of lymphocyte differentiation; is a positive regulation of B cell activation
Regulates: positively regulates B cell differentiation
Child terms with annotated genes: positive regulation of plasma cell differentiation (4)
